Organism: Mus musculus (genes given as human orthologs)
Source: Harmonizome dataset Allen Brain Atlas Adult Mouse Brain Tissue Gene Expression Profiles
Set type: tissue
Association: gene-tissue associations by differential expression of gene across tissues
Measurement: gene expression by in situ hybridization

High expression (933):
DRAP1, OXSM, UBR3, TNKS2, CHD5, CKAP5, EIF4A2, SH3BGRL3, SPIN1, TMEM106B, CFAP36, METTL3, ZFP91, PFKL, CTNND2, PCSK2, COMMD3, PACS1, GPR158, CORO1B, CDCA8, AIP, ATRX, RAB1A, MMACHC,
RAB12, KCNV1, PEBP1, PCLO, TGFBR3, CELSR2, MED28, POLB, NOL4L, IRF2BPL, BSDC1, PCDH10, EP300, REPS2, FUBP3, LUC7L2, CDC26, PALM3, BRK1, VAPA, DCTN3, PPIC, CCT5, ACTR1A, KLHL2,
IPO7, ZNF76, CASC3, SLC43A3, IMP3, DOLPP1, TUBGCP2, COX4I1, TXN2, ATP8B2, RSBN1, EIF1AY, LRRC4C, UVRAG, PAK1, FAM131B, DLGAP2, OLFM2, PHF12, PPP1R3C, TOP1, ART1, TTLL1, XPNPEP1, TPR,
FYB1, RUFY2, TPPP, BMF, SSNA1, SPCS1, CELSR3, FKBP15, SORL1, RAPH1, HERC4, BOD1, RALGAPA1, PNN, MRAS, SNX10, TLNRD1, ARF5, SGSM3, EIF3A, CGGBP1, DYNC1H1, ADAP1, SPAG7, ATG9A,
STAU2, NUDT4, CABIN1, PRM3, NME7, RBM34, BTRC, EXTL1, RAB11FIP2, TNNC1, WDR48, GADD45A, TTLL7, CAPN5, NOAZFP, ITSN2, GOLGA2, FAM234B, PPT2, SUPT6H, CTDNEP1, FAM124A, NEIL1, PCID2, KDM5C,
RTL6, BRWD3, PRKCSH, CDK11A, PPM1K, SYNGR4, OSTM1, LARP6, PIRT, VCP, SNW1, NCOR2, SDR42E1, GATAD2B, LEMD2, RRAGD, RELCH, RAB3GAP2, HERC3, ZC2HC1A, DDRGK1, GNL2, CHST14, DBX2, FAM219B,
WWC1, CAP1, BAZ2A, RNF146, TMEM38A, PNISR, TPRG1L, WIPI2, DNAJC13, RNF145, TMOD1, LRRC41, CAMSAP2, CARNMT1, TECPR2, LNPEP, CDC42SE2, DPYSL2, MYO9A, ATP6V1B2, EPC1, ZFP36L2, SUPV3L1, MAGI2, RBM5,
SV2B, TAF4, CDK17, TOM1L2, DHX40, SMARCC1, KLF12, NDRG3, C5orf34, MTA2, HOXA5, SUMO1, RBM7, ADIPOQ, PLA2G4E, SRPK2, ECHDC2, KCNB1, DDX46, PPIB, C11orf87, PDHB, VGLL4, STRAP, PPP1R37,
NUDT18, ZNF507, H2AC15, ZNF471, ABHD14A, LRRC59, DCLK2, NCOA1, EIF3C, ZBTB45, AVIL, GOPC, DMGDH, LSM1, CERS4, FXR1, TPI1, SPOP, CHRM3, DPY19L1, ENO1, DNAJB14, HSP90AB1, FAM193A, DYRK1B,
ASPNAT, AGO1, CSGALNACT1, TMED9, SSB, DPF1, DNAJA1, DGKI, DTX3L, ZBTB41, CFAP90, VPS26C, DVL2, RNMT, SLC15A3, RASSF3, KAT7, TIMM29, MEDAG, ARK2C, MAN2A1, LIMCH1, KCNMA1, SAE1, PEX26,
INSYN1, GRIA3, NCF2, MYBPHL, ADNP, DNAJC4, MAN1A2, CUX2, CDHR1, C18orf54, ZWINT, NMB, APBB3, ZNF771, FAM168B, ARL5A, NOL4, STUM, EGLN1, HIRA, USP12, DCAF12L2, TMEM151A, SMARCC2, LPAR4,
CTDP1, BCL2L13, HEG1, PCDHB8, EPB41L2, MIDN, HPGDS, CEBPE, FBXO44, EVI5, PDLIM7, ADAMTS9, FBXO22, NUMB, SSR2, RPS18, OR4D6, GNG4, ZSCAN12, THSD7B, ZNF292, RANBP3, SP2, PPP3CC, MAP3K10,
DAPP1, R3HDM4, UBP1, LRRC30, PCDHGB5, TNFRSF19, SOAT2, TUBGCP6, SOX8, XAB2, FBXO11, CPA6, CLIP1, SRSF6, CLPS, NOCT, EEPD1, NCDN, ENSA, SPRY2, KANK3, ARFIP2, SEL1L3, DNAJC8, RPE,
CCDC88A, AKAP6, DAZ2, CASP2, RAB6A, ESPNL, DLGAP1, VSIG2, UBE4B, RBM44, COTL1, EDN2, PRDM1, STARD8, SMAD6, MAB21L3, DUSP9, NPHP1, ZBTB12, UBE2G1, ZC3H18, BDKRB1, XPO5, ASIC4, CNOT7,
GDAP1L1, DLGAP3, WDR26, TNFAIP8, SMIM7, DDIT3, PDIA6, TBL1XR1, TCEAL9, FSTL4, CD69, POLR2D, MRPS17, PNLIP, TMEM50A, FAM171B, TTPAL, ARFRP1, SETD2, SCHIP1, RASA4, SMTNL1, BMP1, TADA1, PTGES,
FRS2, PCDHB15, RAB44, EOMES, SLC9A9, RALGAPB, KLF10, CREG2, AJAP1, UBE2O, NPFFR2, PAPOLG, DNASE1L2, EFHD2, CDK9, LRRC55, CIAO2A, FILIP1L, GNAI1, MAGI3, HOXC12, ROCK1, U2SURP, NACC1, BNIP5,
ARHGAP10, SLC25A45, TXLNB, RICTOR, PLS1, CELF3, PMPCA, BRME1, PRKCB, SEC24C, DPP3, BEGAIN, PRMT2IP, EVC2, AMIGO1, UBE2D1, GNB1, SLC12A5, TGFBR2, FOXK1, SUSD4, PURG, TBC1D22B, MGAT5B, STMN2,
NECAB1, PMM1, PCDHB5, KLC1, RAP1GAP2, UBE2C, TRPM5, FTMT, GNGT1, MED25, ZNF799, SLC12A6, NKAPL, CCKAR, DPY19L2, ZDHHC8, OTOP2, BYSL, RAD1, TOR1AIP2, ZDHHC24, HMGCL, PRR14, OPCML, TEPSIN,
CD3G, RPTOR, IL1RN, RRP9, CTDSPL, H1-3, EPHA3, CETN1, VPS13B, AKAP13, ZNF770, TRIM6, EGR2, NPY, CHKA, YTHDF1, CARMIL2, DHX57, CTU1, TRUB2, FAM216A, MTREX, CXCR3, DNAL4, LYST,
PTPRS, RASA2, UQCC4, NGEF, TTC13, ITGAV, MITF, MAN1C1, PLEKHA5, HLX, SOS1, CDK8, CHD1L, JPT1, GCNT1, KCNB2, UGT2A3, NAT14, DDO, RAB10, C5AR2, BLTP3B, MARCHF4, MYOD1, ZNF775,
NDNF, KLHL28, KDM5B, KLHL31, BICDL2, DISP2, MST1R, KATNAL1, NUP107, FBXO21, MGAT2, PUM2, MPHOSPH9, PRSS27, SDF4, MYO1G, SPRED3, RBP2, PISD, SOX4, OSBPL5, TOGARAM1, HPSE, SH3PXD2B, GABRA3,
FAM117B, NCF4, SYK, ZFTA, FBF1, CDKN3, MAP3K1, BICRA, BORCS6, CYB5D1, MBOAT2, PGBDF, CENPC, SERPINI1, PDHA1, IL2RA, DENND4C, JMJD1C, AQP2, TUFT1, MAFF, INTS6, STARD3, VMP1, ZNF25,
HOXC8, UBA3, B4GALT2, KDELR1, TTLL11, PIP4P1, SPRED1, NEB, ZMYND8, WDR54, ATXN3, LTBR, ARPP19, CADPS, TADA3, RSPH4A, SMG1, IMPDH1, PLEKHO1, VASH1, AGO3, KLHL18, CARMIL1, DUSP23, LGR5,
DMAC1, ARID1A, MRPL38, GART, INSM1, PDCD4, AIPL1, KLHL20, PPP2R5E, C4orf46, ERI1, ARHGAP26, ZNF23, OTUD4, ARHGEF17, RNF103, DRP2, MON1A, PGK2, FBRSL1, OGFOD2, GPR34, TMEM169, RHOBTB1, TPD52L2,
CLP1, ARL16, C15orf40, IRF2, CHST7, HOMER2, CACNB3, LRRC73, PKN2, EPOR, LRP4, BPIFB4, C11orf96, SP8, SAFB, SNRNP35, FERD3L, ZNF260, PSMB3, BOLA1, ADHFE1, BICC1, RIPK2, PPEF1, PAPSS1,
TMEM81, LLPH, TET1, TMED6, NAA25, NTRK2, SLC30A3, TIPE2, SPECC1L, LRFN3, ZNF143, RANBP10, MCTS1, SLC22A8, EGR1, DPYD, TRDN, CYLD, PDAP1, STEAP3, UGT1A6, MXD3, HKDC1, TNRC18, ADGRB1,
SLC25A21, CWC27, DERL3, NLRP9, RNF25, NECTIN3, PLA2G4B, TMCO6, PCDHGB6, TUSC2, PSME4, TMEM119, TUSC1, EYA3, PCDHGA11, TMEM42, PNRC2, FHIP2A, UBXN1, FUT7, ZDHHC7, GRAMD1B, TMEM40, CAMK1, FRZB,
SP3, NQO1, ELP6, DDN, PXMP4, UBA7, ANGPT1, INHBA, LNPK, ZFAND1, TGM6, MFAP1, FGFBP1, PCDHA6, COG3, QRICH1, CLEC18B, BANF1, DLG4, ZNF22, OR2V2, SNN, LOC728392, MTFP1, PAK6,
KIF4A, KRTDAP, NLGN1, PLP2, RAPGEFL1, COPS5, UBE2B, DISP1, CCL11, SPACA4, METTL23, APOLD1, DSG1, EPYC, SKIC8, CCT6B, UGCG, MKNK2, POFUT4, DHH, CDT1, NHLH1, SPATA25, STKLD1, SDHAF3,
CMAS, POLR3D, MMP25, TEX38, APEX2, KHSRP, NDUFAF7, HSPA2, C19orf67, MED26, SH3PXD2A, TRIM6-TRIM34, COA8, GREB1L, NAV1, BLVRB, SNTG2, SMARCD1, ZNF518B, MBNL3, IER5L, KPNA4, S1PR3, CDKN2A, CNDP2,
UBTD2, SELENBP1, TMEM91, WIZ, KCNN3, GLI3, PCDHGB7, TMEM69, RMP64, ADGRG3, ACTL7B, PHC2, KCNG3, SNAI1, SYNE1, MTO1, HNRNPUL2, RAB17, PLA2G5, PTPRK, RNF126, FFAR4, CCBE1, VPS37D, OSGEP,
ZGPAT, RTN4RL1, AQP7, DPP8, TCEAL7, GPR155, AFP, APC, TMEM181, ENC1, SHC2, SHANK2, GDF6, FAM32A, MAP7, KALRN, RPH3A, DCAKD, SETD1A, PODN, GSDMA, VGLL3, IFT172, TYRP1, CNTN3,
GABRA1, XRN1, WLS, FAM180A, PTPN9, RUNDC1, ESM1, PMM2, GRIK5, OPN1SW, RLN3, TMEM63C, TRMT1L, LACTB2, GIGYF2, OR10W1, PCDHGB4, PRR14L, CA11, ZFP41, PLXND1, OCIAD2, PRRG3, AMMECR1L, FAT4,
TNXB, TAF12, PIGN, CNTNAP2, C2orf69, UTP25, ZKSCAN3, FOXC1, GMEB2, MACROH2A2, CRYBG3, SLC61A1, LPAR2, CTXN1, DSE, PSRC1, CDC42SE1, PTN, TMEM98, MEOX1, PCDHGA8, RPAP3, THBD, SALL1, GABBR1,
HIVEP2, ZC3H12D, PHF8, CERS6, RAPGEF2, TFE3, RBM20, ADAM15, SPAM1, ARHGEF9, MFSD11, KIAA0040, BRAP, MIF4GD, ADRA1D, TSPAN7, ADAMDEC1, OSBPL8, SMO, PITPNM2, ZFP36, ZEB2, SLC9A5, PTX4, CCDC57,
TCOF1, USP31, AGTRAP, RPL27, CPNE8, INPP4A, PRDM16, SH2B2, DPM1, PWWP2A, RAB8B, C1QC, HTRA2, IFITM5, FASTKD3, CSN2, DNMT3L, MYCBP, CEP20, CDCP1, EIF4E2, UNC79, GPAM, DNAJA2, DPP4,
LRRC66, TIAM2, NWD1, SCUBE1, B3GNT3, PIGS, PTGIR, IFRD1, USP44, SUN1, ANKRD52, GRM6, SMURF2, CHMP7, CYP27B1, ZNF12, KIF21B, PADI4, FANCC, MAP6, VHL, RPL31, FAM20C, PAK4, TSLIG3B,
NCAPD2, PGLYRP1, ODF2, SETDB2, ARHGEF11, IFT56, YPEL2, POLR1G

Low expression (654):
TGFBR1, TMC6, CD300LF, SEMA5B, CTPS1, SEMA7A, COX16, OOEP, MRPS31, ZCWPW2, PON3, KIF5B, UCMA, IL36A, KLHL24, NDUFV2, BANF2, PDCL3, CCDC137, ATP5PF, RNF208, SLC36A4, NOP56, FEZF1, TACR1,
HCRT, GNB2, ZBTB14, DDX39A, DDX52, APP, MPC1, KCTD10, AAMDC, IGSF10, CIMAP2, PRC1, PSTPIP2, PDILT, AP2S1, TMEM50B, ADGRG6, SLC19A1, HEPACAM, CPXM2, SLC25A12, SEPTIN7, MRPS22, SETD7, ABHD14B,
MYBL1, CA9, IGFBP2, OSBPL6, TMEM9, MAPK9, ABHD12, CD99L2, QDPR, MTRES1, ZDHHC20, DSC2, SLIT2, RXRB, ELMOD3, CLSPN, REC8, LMO1, ZNF423, MUC20, FAM162A, PNPO, CSNK1G2, GRP, OTOA,
ANKRD24, TNNI3, PLCD1, GALNT6, USP48, PLLP, TRPC4AP, ATP5F1A, NFX1, CTTNBP2NL, P2RX5, PASK, SLC13A1, MPND, RRM1, TNFRSF21, PPP2R1A, ENDOD1, DDX39B, TOP2A, POLD4, CHRNB3, ATP5PO, SOSTDC1, CNIH3,
INTS3, DDX19B, MAP2, SSR1, ATPSCKMT, SLC43A1, ALDH1L1, RABL2A, DIP2A, CCS, ADAMTS1, NUDT1, RBM38, POPDC3, GDF5, SSTR1, SPINT1, ENKD1, FIG4, SLC44A1, RPS24, HCAR1, SLC38A1, HOXD9, RHOD,
DLX3, SEPTIN5, SLC38A4, PLSCR3, TRIM59, RAB30, TSPO, RALGDS, IFIT2, GOSR1, INSL6, CYTIP, HMOX2, GPR101, GATM, STIM1, DPYSL4, MICU2, OMG, RRP12, IRAK1, TSPAN33, MPZL1, RPS7, HIGD1A,
NBR1, SLC9A7, NDUFS1, UBL5, GFY, NCOA4, TEK, PCDHB14, PADI6, SACM1L, ARRDC3, PYCR3, COLEC10, MAD1L1, GNPNAT1, CFDP1, IL1R1, NIPSNAP2, IDH2, AMFR, USP24, DDI2, VPS53, NUDT21, ROGDI,
EEF2, CPSF3, SF3B2, CDO1, PTGES3, PUM3, KAZN, BLMH, CEP290, MKLN1, DHRS1, RPN1, RNF130, DDX31, ELOC, NDUFV3, MRPS35, MRPL20, WFDC8, GAS6, SLC39A14, AVPI1, FGF20, RBM6, TEX36,
UBQLN1, RAP2C, GBX2, PTPN11, RPN2, RABEPK, FEZ1, ADCY10, SYNCRIP, GPT2, PICALM, OSMR, SNUPN, ALKBH3, CYP26B1, PCDHA12, DNAJC6, FGFR2, NEO1, SDR39U1, SLC25A3, FZD4, PSMC1, ANLN, ATXN10,
MNS1, CDS2, KCNS3, RCAN3, OXT, ITGBL1, FAM111A, NAT8, RPL5, CDCA7, CD82, ENO4, FOXD4, PDK3, C2CD2, SETD5, CRB1, ANKRD34B, NGDN, CFAP45, GLB1L2, DDX5, MPDU1, TAS2R4, P2RY14,
C20orf96, PRNP, RBCK1, ARHGEF39, MTRR, CRAT, SLC16A6, SYT2, PLXNC1, CCP110, RRAGB, ENTPD6, MRPL39, MCM3AP, VWF, TMEM242, ELAVL3, SLC39A11, RCHY1, COMMD5, PPFIBP2, THTPA, SPATA24, SFXN1, GOLGA1,
SLC45A3, ZP2, CCT7, FBXL18, CREB5, LAMP3, GAS1, ACTA1, UQCRC1, PHF14, HIGD2A, KIAA0930, PAGR1, MOCS2, PRRX2, USP25, CACNA1G, KLHDC10, CLEC12A, NFE2L3, ZNF488, EIF2B4, CALR, TAS1R1, ATP5IF1,
NR1H3, CENPF, ARHGAP5, PEPD, CAB39L, SPTLC2, BTD, ANK1, SCNN1G, HAGH, MZT1, AHCY, SKP1, AP3S2, RCCD1, TEKT4, MFSD6, NOD2, ELOVL7, MSTO1, CLIC6, R3HDML, HCRTR1, PEMT, LAD1,
HTR1B, CUTC, FGF2, KGD4, MKI67, LYNX1, FBRS, ZNF346, INSIG1, SLC6A18, ANKRD29, MAPK8IP2, ZFAND5, SIRT2, UBE2A, TMED4, TARS1, CMBL, WNT2B, LY6D, VSX2, DHRS7C, IRF9, ANKH, FASN,
NEU4, ACTA2, USP8, TBCE, GPR137, DAD1, CDC5L, SCYL1, PNCK, SH2D6, BTN1A1, ZFYVE19, RXFP2, OPTN, STMN4, MRPL45, MRPS18B, VMO1, STMN3, GALR1, SLBP, SELENOT, LRRC69, PPP1R9A, SNRPD2,
PLA2G4A, LRRIQ4, UNC45B, ATP6V1E1, GLTP, KHK, CALML4, NID1, TBX15, TMC1, TIMM9, SDR16C5, VPS28, ECEL1, LGALS2, SFPQ, HAGHL, SOX10, DCTD, EFTUD2, PAK3, DCAF11, RBM14, G3BP2, METTL14,
GTF3C2, UIMC1, SHCBP1L, OSBPL7, OPRK1, HEMK2, CYB5R1, GLRA2, NEFH, HUWE1, FGL1, TTYH2, BCS1L, RELA, PRSS37, DDX51, SDF2, CHGA, CCDC22, GPS2, BTF3L4, LLGL1, MAP2K6, UCN, LHX1,
ARHGAP17, ZNRD2, GFRA1, ZNF410, ABHD16A, GLRB, IDH3A, VDAC3, CALCR, GAB1, KLF7, DENND5A, TAF13, TULP4, ESRRG, PHF20, EXOSC7, OMD, PACS2, AXIN1, TUBB4A, USP40, ATP5MC1, PDCD6IP, SLC2A5,
STUB1, GLO1, CHST2, NEU1, FZD8, SEMA4D, NOD1, SAR1B, PPCS, TAAR9, YIPF6, CLRN3, MR1, VPS37C, ERMAP, PRLR, EFS, ACY1, ATG4B, GFI1B, NRP1, KCNK16, ERGIC2, IRF6, PFKM,
ZNF398, BORA, RNF185, PIPOX, PGAM1, UCKL1, KANSL1, CEACAM1, CIAO1, ANXA9, FCHO2, TPP2, MYO1C, HINT3, DGKQ, IGFBP3, LFNG, LZIC, TAAR5, B3GALT5, DAAM2, TKFC, OLIG1, ACTR10, MMAA,
RIPPLY3, FNTA, WWOX, ACRBP, KLKB1, PLXNB3, ZDHHC12, STC2, HDAC8, DUSP26, GRINA, EVA1B, TMEM125, NCAPH2, FBXW8, PDE9A, TMEM147, MRPL51, ADCY4, TSC22D4, BLCAP, CSTF2, ANKRD22, AKTIP, UCN3,
KNDC1, SERP1, CRLS1, ADI1, NCBP3, MYH14, ENTPD1, TIFAB, CDH2, MSMO1, GNAS, JADE1, POLR3B, OR10C1, WNT4, UPF1, JAM3, SPTBN4, HDAC1, ENPP5, MIMS1, NDUFS8, RPS6KA5, A2M, SST,
TBC1D15, FH, PTH1R, POMC, TEKT5, STARD6, TSLIG3C, ARMCX1, FASTKD4, HNRNPD, INTS1, INA, LRPPRC, SKIDA1, GBP2, INTS9, BAZ2B, CSRP1, ZNF593, RPS8, GJB3, SGK1, CCNT2, ARHGAP30, ITSN1,
TSHB, P3H4, LRRC45, TSPAN2, EDF1, GRAMD1A, TPMT, FAM227B, HPN, VTA1, ING1, MRPS24, LTN1, RPL13A, WNT10B, PEG3, OTP, UBE2J1, JMJD8, UBXN10, PSMD7, SLC27A4, ENPP6, GRIN2D, ECI2,
SDHA, SLC18A1, GNPAT, PCYOX1, LGALS1, MED31, SLC18A3, ALDH18A1, PRRX1, ARHGAP28, RTL8B, CERS2, EI24, PTPN18, SARS2, PEX2, CS, TAF9, GARS1, HECTD2, ATXN2, ZIC2, PDGFRA, NHS, HGSNAT,
GC, PDE6C, GRIN1, POLR2M, FBXL21P, KLC2, IMPA2, CHRNA10, EIF5, EML6, STK25, NEK1, WNT1, LAT, C21orf91, SLC30A7, CHRNA4, ATIC, MVD, MRPL10, MIB2, EIF3I, QTRT2, PRELID1, NRBP1,
TAT, ANAPC4, ARV1, DNAJB9

Gene list: Frontal pole, layer 1
